# metal chelating activity

Organism: Canis lupus familiaris
Source: Gene Ontology annotations
Aspect: molecular function
Evidence codes: IEA electronic annotation

The formation of bonds from two or more atoms within the same ligand to a metal atom in complexes in which the metal is part of a ring.

Genes annotated directly (1):
- APOE (apolipoprotein E): enables, IEA

Identifier: GO:0046911
Synonyms: metal chelation
Parent terms: is a metal ion binding
